# Isodicentric Chromosome 15 Syndrome

Organism: Homo sapiens
Source: Rat Genome Database disease ontology annotations
Evidence codes: EXP inferred from experiment

Genes annotated directly (3):
- GABRA5 (gamma-aminobutyric acid type A receptor subunit alpha5): EXP from CTD PMID:23663378
- GABRB3 (gamma-aminobutyric acid type A receptor subunit beta3): EXP from CTD PMID:23663378
- GABRG3 (gamma-aminobutyric acid type A receptor subunit gamma3): EXP from CTD PMID:23663378

Identifier: DOID:9004864
Synonyms: Duplication-Inversion 15q11; Idic(15); Inv Dup(15); Inverted Duplication 15; Isodicentric Chromosome 15; Non-Distal Tetrasomy 15q
Parent terms: is a chromosomal disease; is a syndrome
